Wilson-Turner syndrome
Homo sapiens, Rat Genome Database disease ontology annotations

A syndromic X-linked intellectual disability characterized by intellectual disability, truncal obesity, gynecomastia, hypogonadism, dysmorphic facial features, and short stature that has material basis in hemizygous mutation in the LAS1L gene on chromosome Xq12.

Identifier: DOID:0060814
Synonyms: LAS1L-RELATED CONDITION; MRXS6; MRXSWT; syndromic X-linked intellectual developmental disorder, Wilson-Turner type; syndromic X-linked mental retardation 6; Wilson Turner mental retardation syndrome
Parent terms: is a syndromic X-linked intellectual disability; is a X-linked recessive disease; is a gynecomastia; is a syndrome; is a obesity
Evidence codes: EXP inferred from experiment; IAGP association of genotype and phenotype

Genes annotated directly (2):
- HDAC8 (histone deacetylase 8): IAGP PMID:22889856
- LAS1L (LAS1 like ribosome biogenesis factor): EXP from CTD; IAGP from ClinVar; IAGP from OMIM; 4 more
